# Hydronephrosis

Organism: Homo sapiens
Source: Enrichr library Jensen DISEASES
Set type: genes associated with a disease
Resource: http://diseases.jensenlab.org/

Genes (16):
MCU, TSHZ3, GZF1, UPK3A, LIPK, RUSF1, PLEKHF1, UPK1B, C16orf95, PTER, SETBP1, BICC1, ACD, HOXB7, TBX18, OSR1
